LCN2 (Homo sapiens): relations recorded in MSigDB transcription factor motif sets

LCN2 has its expression controlled by ESRRA; MAZ; NF1; RORA.